Organism: Homo sapiens
Source: Enrichr library BioPlex 2017
Set type: proteins that physically interact with the named protein or belong to its complex
Resource: http://bioplex.hms.harvard.edu/

Genes (11):
- CAMKK2 (calcium/calmodulin dependent protein kinase kinase 2)
- CBFB (core-binding factor subunit beta)
- DOCK11 (dedicator of cytokinesis 11)
- EIF4G1 (eukaryotic translation initiation factor 4 gamma 1)
- FXYD1 (FXYD domain containing ion transport regulator 1)
- HBS1L (HBS1 like translational GTPase)
- IRF2BP2 (interferon regulatory factor 2 binding protein 2)
- NEBL (nebulette)
- OBSL1 (obscurin like cytoskeletal adaptor 1)
- PUSL1 (pseudouridine synthase like 1)
- SPINK2 (serine peptidase inhibitor Kazal type 2)

Gene list: GCHFR
